# PMC3465249 F3

Organism: Homo sapiens
Source: Enrichr library PFOCR Pathways 2023
Set type: genes read from a pathway figure of a published paper
Resource: https://pfocr.wikipathways.org/

Genes (9):
UCP1 MMP1 ILK MMP1A LPL PLTP UBC FABP3 CPT2

Study: PMC3465249
